Organism: Homo sapiens
Source: Harmonizome dataset GeneSigDB Published Gene Signatures
Set type: PubMedID
Association: gene-PubMedID associations by PubMedID of publication reporting gene signature
Measurement: association by data aggregation

Genes (18):
- BLVRB (biliverdin reductase B)
- CAT (catalase)
- CBR1 (carbonyl reductase 1)
- CBR3 (carbonyl reductase 3)
- GCLC (glutamate-cysteine ligase catalytic subunit)
- GCLM (glutamate-cysteine ligase modifier subunit)
- GPX2 (glutathione peroxidase 2)
- GSR (glutathione-disulfide reductase)
- GSS (glutathione synthetase)
- GSTA1 (glutathione S-transferase alpha 1)
- GSTA2 (glutathione S-transferase alpha 2)
- GSTA3 (glutathione S-transferase alpha 3)
- GSTM1 (glutathione S-transferase mu 1)
- GSTM3 (glutathione S-transferase mu 3)
- NQO1 (NAD(P)H quinone dehydrogenase 1)
- PRDX6 (peroxiredoxin 6)
- SRXN1 (sulfiredoxin 1)
- TXNRD1 (thioredoxin reductase 1)

Gene set: 19520915-Table1
Study: PMID:19520915
Link: http://genesigdb.org/genesigdb/signaturedetail.jsp?signatureId=19520915-Table1
